Organism: Homo sapiens
Source: TransmiR v3, ChIP-seq

Level 1: binding at a predicted promoter (42):
- hsa-mir-12136
- hsa-mir-671
- hsa-mir-4754
- hsa-mir-1470
- hsa-mir-1244-1
- hsa-mir-3202-1
- hsa-mir-1302-10
- hsa-mir-5706
- hsa-mir-6793
- hsa-mir-7705
- hsa-mir-4519
- hsa-mir-3609
- hsa-mir-4728
- hsa-mir-1226
- hsa-mir-2861
- hsa-mir-3960
- hsa-mir-1302-2
- hsa-mir-4440
- hsa-mir-146b
- hsa-mir-8075
- hsa-mir-4441
- hsa-mir-10396a
- hsa-mir-4638
- hsa-mir-4748
- hsa-mir-6859-2
- hsa-mir-10394
- hsa-mir-6073
- hsa-mir-2467
- hsa-mir-10395
- hsa-mir-3648-2
- hsa-mir-4690
- hsa-mir-638
- hsa-mir-6505
- hsa-mir-564
- hsa-mir-6810
- hsa-mir-10398
- hsa-mir-3124
- hsa-mir-12119
- hsa-mir-128-1
- hsa-mir-3692
- hsa-mir-4706
- hsa-mir-6515

Level 2: binding at a promoter supported by high-throughput data (91):
- hsa-mir-103a-1
- hsa-mir-1236
- hsa-mir-1255b-2
- hsa-mir-1909
- hsa-mir-1914
- hsa-mir-3165
- hsa-mir-3176
- hsa-mir-3192
- hsa-mir-32
- hsa-mir-320b-2
- hsa-mir-3607
- hsa-mir-3652
- hsa-mir-3654
- hsa-mir-3677
- hsa-mir-3691
- hsa-mir-3917
- hsa-mir-3941
- hsa-mir-4295
- hsa-mir-4326
- hsa-mir-4467
- hsa-mir-4485
- hsa-mir-4517
- hsa-mir-4655
- hsa-mir-4657
- hsa-mir-4663
- hsa-mir-4677
- hsa-mir-4721
- hsa-mir-4723
- hsa-mir-4727
- hsa-mir-4730
- hsa-mir-4738
- hsa-mir-4743
- hsa-mir-4744
- hsa-mir-4745
- hsa-mir-4750
- hsa-mir-4753
- hsa-mir-4781
- hsa-mir-5001
- hsa-mir-5009
- hsa-mir-5089
- hsa-mir-5090
- hsa-mir-5091
- hsa-mir-5094
- hsa-mir-548al
- hsa-mir-548bb
- hsa-mir-548e
- hsa-mir-5587
- hsa-mir-562
- hsa-mir-5697
- hsa-mir-579
- hsa-mir-580
- hsa-mir-589
- hsa-mir-611
- hsa-mir-6133
- hsa-mir-628
- hsa-mir-632
- hsa-mir-647
- hsa-mir-6758
- hsa-mir-6769a
- hsa-mir-6776
- hsa-mir-6785
- hsa-mir-6791
- hsa-mir-6797
- hsa-mir-6800
- hsa-mir-6806
- hsa-mir-6816
- hsa-mir-6834
- hsa-mir-6847
- hsa-mir-6848
- hsa-mir-6850
- hsa-mir-6851
- hsa-mir-6852
- hsa-mir-6853
- hsa-mir-6854
- hsa-mir-6856
- hsa-mir-6859-1
- hsa-mir-6859-3
- hsa-mir-6862-1
- hsa-mir-6862-2
- hsa-mir-6869
- hsa-mir-6873
- hsa-mir-6877
- hsa-mir-6878
- hsa-mir-6884
- hsa-mir-6889
- hsa-mir-7108
- hsa-mir-922
- hsa-mir-937
- hsa-mir-940
- hsa-mir-943
- hsa-mir-95

Transcription factor: MYBBP1A (MYB binding protein 1a)
